ZMYM6
Homo sapiens, miEAA, miRTarBase mature

microRNAs (9):
- hsa-miR-4668-3p
- hsa-miR-548c-3p
- hsa-miR-877-3p
- hsa-miR-1285-3p
- hsa-miR-3065-5p
- hsa-miR-4668-5p
- hsa-miR-6845-3p
- hsa-miR-890
- hsa-miR-4279
